ZNF800 (zinc finger protein 800)
Homo sapiens, ChEA3 tissue library, all tissues

Content: genes co-expressed with the factor in samples of this tissue

Co-expressed genes (300):
MBNL1, PIK3CG, CYLD, DOCK2, VPS13C, MAP3K1, EMB, SF3B1, IKZF1, BTAF1, ATP11B, CTB-133G6.1, DOCK8, PNRC1, RBM33, TBC1D10C, CSRNP1, RP11-488L18.4, AC005042.2, AC013264.1, BACH1, SP100, NR3C1, NCKAP1L, P2RY10,
ATXN7, MYO1G, PRKCH, BIRC6, ELF1, ITSN2, MAP3K2, HECA, AKAP13, JMJD1C, PTPRC, GPCPD1, KDM7A, WASHC4, STK4, RORA, SMCHD1, LCP1, SMG1, MYCBP2, LNPEP, MED13L, ZNF267, RP11-632K20.7, NFKBIZ,
RP11-225N10.3, ATM, LRRFIP1, PARP8, PELI1, GVINP1, DENND1B, DOCK11, ETS1, SPG11, BTG1, P2RY8, MORC3, LY75, TET2, DENND4A, SERTAD2, NLRC5, USP38, KLF13, CDC42SE2, CEP350, CTD-2207O23.3, OSBPL8, CYTH1,
OGT, RNF169, SYNE3, DOCK10, USP15, SMG1P1, ARHGEF6, ARAP2, OTULIN, PPP4R3A, MED13, GNA13, UBE2J1, ADCY7, RASSF5, ZBTB21, LYST, CHD2, GS1-124K5.9, MBOAT1, PCGF5, DYRK1A, ELK4, ACTR3, RASAL3,
SUSD3, AP000769.1, TMC8, PTPN6, IKZF2, HERC1, WIPF1, MAP3K5, VCPIP1, TMC6, VAV1, MCL1, P2RX5, CHD1, AHR, IL10RA, SP3, STK17B, NIN, PLEKHF2, CD28, ZNF148, ARHGAP30, RBL2, UHRF2,
RIOK3, BCL2, PARP14, PPP3CC, CHIC1, ELF2, ZCCHC2, RP11-290L1.4, SPN, FAM107B, LAPTM5, HCLS1, CLINT1, CASP1P2, CD5, XRN1, SMG1P3, USP24, CENPC, ATR, REL, BAZ1A, CTBS, RICTOR, YOD1,
MARF1, SMG1P2, NUFIP2, ZBTB11, PHB1P9, RIC1, FEM1C, PIK3IP1, TRAPPC10, ANKRD44, CLEC17A, TLR7, LRRC8C, PTGER4, CNTRL, TRBV5-1, PTBP3, ARHGAP4, USF3, FGFR1OP2, TXNIP, TAF1, SCAF8, RASGRP2, ROCK1,
CDY4P, MSL2, ZNF655, RUNX2, RELT, ITGA4, KDM5A, DDX3X, GRAP, RP11-437B10.1, CCDC88C, TGS1, RESF1, FNBP1, TMEM167B, PDCD4, FNBP4, ZBTB37, CNOT4, TMEM154, USP34, SLC12A6, KDM2A, NLRC4, FCRL6,
TOR1AIP1, DUSP5P1, IRAK3, RP11-532F6.2, SCAF11, IGLV7-46, MTCO1P11, GAPVD1, ZC3H11A, NOTCH2NLA, PIK3CD, JUNB, ABI1, SAMD9, CRYBG1, ERAP1, PCNX1, CYTIP, RCSD1, FCRLA, MCPH1, FCMR, TTC7A, CD6, CSGALNACT2,
CELF2, NBPF10, PIK3CA, ARHGAP45, PTP4A2, RREB1, PTPRE, VPS13B, TRIM22, DMXL2, DDX60L, GPR174, RHOH, SPOPL, SEPTIN6, CRLF3, PDE3B, WDR5B, ANKRD28, SSH2, SEPTIN7P8, TCP11L2, WAPL, SMARCA2, HLA-E,
TRAF3IP3, APOL6, KAT6A, NAP1L4P1, RNF6, BCLAF1, UBN1, NRROS, CASP8, DNHD1, PARVG, RC3H1, MDM4, CDC42SE1, SDE2, CD79A, LPGAT1, UHMK1, ERBIN, HELZ, RPL13AP, GOLGA8N, PCF11, BLTP1, RP11-399D15.1,
ZNF460, CTD-3092A11.1, KLF3, BMP2K, PPTC7, KMT2C, TUT7, KLHL24, CD247, PIK3CB, XCL1, SH3KBP1, HEATR5B, CD53, HIVEP1, STAT5A, RASA2, SP140, BLTP3B, CD48, ELF4, RASGRP1, TMEM14EP, SPTY2D1, DEF6
